# GO0010269 response to selenium ion

Organism: Rattus norvegicus
Source: miEAA, miRWalk GO mature

microRNAs (18):
- rno-let-7b
- rno-miR-27a-3p
- rno-miR-338-3p
- rno-miR-223-3p
- rno-miR-185-5p
- rno-let-7a-5p
- rno-miR-92a-3p
- rno-let-7b-5p
- rno-miR-382-5p
- rno-miR-320-3p
- rno-miR-145-5p
- rno-miR-129-5p
- rno-let-7d-3p
- rno-let-7c-5p
- rno-miR-27b-3p
- rno-let-7i-5p
- rno-miR-138-5p
- rno-let-7i
